SLAMF1
Homo sapiens, Enrichr library BioPlex 2017

Set type: proteins that physically interact with the named protein or belong to its complex
Resource: http://bioplex.hms.harvard.edu/

Genes (52):
HSD17B7, OS9, ST3GAL6, GALNT18, GFPT2, NAGA, CLSTN1, PCSK5, CACHD1, NKIRAS1, D2HGDH, LARGE1, MOXD1, PLXNA2, TXNDC15, TUBA4A, CPE, ATP12A, LAMA3, BCHE, ADGRV1, CNTNAP3, EPHA3, FRAS1, LAMB2,
POFUT4, ZNG1A, GALNS, ATG2B, IL17RA, CELSR1, CHRNA5, IGF1R, TMEM132A, TUBB3, PC, RGS13, LIFR, ANKRD46, THUMPD3, CERCAM, DSTYK, FASTKD3, ARSK, ITGA7, RTCA, BMP7, NAGLU, FAT1, ADAM9,
ADAMTS2, SEL1L
